Transcription factor: MIER1 (MIER1 transcriptional regulator)
Species: Homo sapiens
Database: TransmiR v3, ChIP-seq

Level 1: binding at a predicted promoter (23):
- hsa-mir-1208
- hsa-mir-12136
- hsa-mir-1286
- hsa-mir-1301
- hsa-mir-135b
- hsa-mir-139
- hsa-mir-153-1
- hsa-mir-192
- hsa-mir-194-2
- hsa-mir-26b
- hsa-mir-422a
- hsa-mir-4285
- hsa-mir-4301
- hsa-mir-4793
- hsa-mir-486-1
- hsa-mir-548o
- hsa-mir-5704
- hsa-mir-642a
- hsa-mir-7-3
- hsa-mir-7152
- hsa-mir-7161
- hsa-mir-8089
- hsa-mir-9-3

Level 2: binding at a promoter supported by high-throughput data (3):
- hsa-mir-5682
- hsa-mir-26a-2
- hsa-mir-591
